WAY-311386
Homo sapiens, Probes & Drugs

Targets (4):
- ALDH1A1 (aldehyde dehydrogenase 1 family member A1): biochemical pActivity 4.4
- HPGD (15-hydroxyprostaglandin dehydrogenase): biochemical pActivity 4.6
- HSD17B10 (hydroxysteroid 17-beta dehydrogenase 10): biochemical pActivity 4.5
- KDM4E (lysine demethylase 4E): biochemical pActivity 4.65
